# DRAXIN

Organism: Homo sapiens
Source: miEAA, miRTarBase mature

microRNAs (78):
hsa-let-7b-5p hsa-miR-106a-5p hsa-miR-106b-5p hsa-miR-1184 hsa-miR-1292-3p hsa-miR-1304-3p hsa-miR-140-3p hsa-miR-150-5p hsa-miR-1587 hsa-miR-17-5p hsa-miR-186-3p hsa-miR-20a-5p hsa-miR-20b-5p hsa-miR-2110 hsa-miR-212-5p hsa-miR-216b-3p hsa-miR-24-3p hsa-miR-2681-3p hsa-miR-28-3p hsa-miR-28-5p hsa-miR-302a-3p hsa-miR-302b-3p hsa-miR-302c-3p hsa-miR-302d-3p hsa-miR-302e
hsa-miR-3139 hsa-miR-3150a-3p hsa-miR-3620-5p hsa-miR-372-3p hsa-miR-373-3p hsa-miR-4260 hsa-miR-4271 hsa-miR-4284 hsa-miR-4418 hsa-miR-4437 hsa-miR-450a-2-3p hsa-miR-4533 hsa-miR-4537 hsa-miR-4674 hsa-miR-4714-3p hsa-miR-4725-3p hsa-miR-4731-5p hsa-miR-4747-5p hsa-miR-4757-5p hsa-miR-4790-3p hsa-miR-509-3-5p hsa-miR-509-5p hsa-miR-512-3p hsa-miR-5196-5p hsa-miR-519d-3p
hsa-miR-520a-3p hsa-miR-520b-3p hsa-miR-520c-3p hsa-miR-520d-3p hsa-miR-520e-3p hsa-miR-520g-3p hsa-miR-520h hsa-miR-526b-3p hsa-miR-5572 hsa-miR-5589-5p hsa-miR-5690 hsa-miR-603 hsa-miR-635 hsa-miR-6502-3p hsa-miR-6744-3p hsa-miR-6746-3p hsa-miR-6763-5p hsa-miR-6774-5p hsa-miR-6778-3p hsa-miR-6780b-5p hsa-miR-6810-5p hsa-miR-6857-5p hsa-miR-6869-3p hsa-miR-6878-3p hsa-miR-6890-3p
hsa-miR-708-5p hsa-miR-7156-3p hsa-miR-93-5p
